GO term: phosphoglycerate mutase activity
Species: Escherichia coli K-12
Database: Gene Ontology annotations
Description: Catalysis of the reaction: (2R)-2-phosphoglycerate = (2R)-3-phosphoglycerate.
Identifier: GO:0004619
Synonyms: PGM
Parent terms: is a intramolecular phosphotransferase activity
Aspect: molecular function
Evidence codes: IBA biological aspect of ancestor; IDA direct assay; IEA electronic annotation

Genes annotated directly (3):
- gpmA (2,3-bisphosphoglycerate-dependent phosphoglycerate mutase): enables, IDA PMID:10437801; IEA; IBA
- gpmM (2,3-bisphosphoglycerate-independent phosphoglycerate mutase): enables, IDA PMID:10437801; IDA PMID:4932978; IEA; IBA
- ytjC (putative phosphatase): enables, IEA
